CREST syndrome
Homo sapiens, Rat Genome Database disease ontology annotations

A syndrome characterized by calcinosis, Raynaud's phenomeno, esophageal dysmotility, sclerodactyly and telangiectasia.

Identifier: DOID:0060218
Synonyms: Calcinosis, Raynaud's phenomenon, Esophageal dismobility, Sclerodactyly, Telangiectasia Syndrome; Calcinosis Raynaud Phenomenon Sclerodactyly Telangiectasia; CREST syndromes; CRST Syndrome; CRST syndromes
Parent terms: is a Raynaud disease; is a telangiectasis; is a limited scleroderma; is a calcinosis; is a syndrome; is a dyskinesia of esophagus
Evidence codes: IDA direct assay

Genes annotated directly (2):
- FBN1 (fibrillin 1): IDA PMID:10395706
- CENPC (centromere protein C): IDA PMID:25220385
